heparan sulfate 6-sulfotransferase activity
Sus scrofa, Gene Ontology annotations

Catalysis of the reaction: alpha-D-glucosaminyl-[heparan sulfate](n) + 3'-phosphoadenylyl sulfate = 6-sulfo-alpha-D-glucosaminyl-[heparan sulfate](n) + adenosine 3',5'-bisphosphate + H+.

Identifier: GO:0017095
Synonyms: heparan sulfate 6-O-sulfotransferase activity; heparan sulphate 6-O-sulphotransferase activity
Parent terms: is a heparan sulfate sulfotransferase activity
Aspect: molecular function
Evidence codes: IBA biological aspect of ancestor; IEA electronic annotation

Genes annotated directly (3):
- HS6ST1 (heparan sulfate 6-O-sulfotransferase 1): enables, IBA; IEA
- HS6ST2 (heparan sulfate 6-O-sulfotransferase 2): enables, IEA
- HS6ST3 (heparan sulfate 6-O-sulfotransferase 3): enables, IBA; IEA
